Gene list: Hay fever
Species: Homo sapiens
Database: Enrichr library DisGeNET
Set type: genes associated with a disease
Resource: https://www.disgenet.org

Genes (82):
- ADAM33 (ADAM metallopeptidase domain 33)
- BRD4 (bromodomain containing 4)
- CAP1 (cyclase associated actin cytoskeleton regulatory protein 1)
- CCL4 (C-C motif chemokine ligand 4)
- CCR2 (C-C motif chemokine receptor 2)
- CCR3 (C-C motif chemokine receptor 3)
- CD63 (CD63 molecule)
- CLEC16A (C-type lectin domain containing 16A)
- CLOCK (clock circadian regulator)
- COX4I2 (cytochrome c oxidase subunit 4I2)
- CSF2RB (colony stimulating factor 2 receptor subunit beta)
- CST1 (cystatin SN)
- CTAA1 (cataract, anterior polar 1)
- CXCL10 (C-X-C motif chemokine ligand 10)
- CXCL11 (C-X-C motif chemokine ligand 11)
- CXCL9 (C-X-C motif chemokine ligand 9)
- CYSLTR1 (cysteinyl leukotriene receptor 1)
- CYSLTR2 (cysteinyl leukotriene receptor 2)
- DEXI (Dexi homolog)
- EDN1 (endothelin 1)
- EGFR (epidermal growth factor receptor)
- EMSY (EMSY transcriptional repressor, BRCA2 interacting)
- ENPP3 (ectonucleotide pyrophosphatase/phosphodiesterase 3)
- EPX (eosinophil peroxidase)
- F2RL1 (F2R like trypsin receptor 1)
- FLG (filaggrin)
- GSDMA (gasdermin A)
- GSTM1 (glutathione S-transferase mu 1)
- GSTP1 (glutathione S-transferase pi 1)
- HACD1 (3-hydroxyacyl-CoA dehydratase 1)
- HLA-A (major histocompatibility complex, class I, A)
- HLA-B (major histocompatibility complex, class I, B)
- HLA-C (major histocompatibility complex, class I, C)
- HLA-DQB1 (major histocompatibility complex, class II, DQ beta 1)
- HLA-DRB4 (major histocompatibility complex, class II, DR beta 4)
- HLA-G (major histocompatibility complex, class I, G)
- HRH1 (histamine receptor H1)
- IFNG (interferon gamma)
- IKZF3 (IKAROS family zinc finger 3)
- IL10 (interleukin 10)
- IL13 (interleukin 13)
- IL17RB (interleukin 17 receptor B)
- IL18 (interleukin 18)
- IL2 (interleukin 2)
- IL2RA (interleukin 2 receptor subunit alpha)
- IL3 (interleukin 3)
- IL33 (interleukin 33)
- IL33R (interleukin 33 receptor)
- IL4 (interleukin 4)
- IL4R (interleukin 4 receptor)
- IL5 (interleukin 5)
- IL6 (interleukin 6)
- KRT20 (keratin 20)
- LNPEP (leucyl and cystinyl aminopeptidase)
- LRRC32 (leucine rich repeat containing 32)
- LYZ (lysozyme)
- MAPK14 (mitogen-activated protein kinase 14)
- MS4A1 (membrane spanning 4-domains A1)
- MUC5AC (mucin 5AC, oligomeric mucus/gel-forming)
- MZF1 (myeloid zinc finger 1)
- NR1I2 (nuclear receptor subfamily 1 group I member 2)
- PGM3 (phosphoglucomutase 3)
- PLCG2 (phospholipase C gamma 2)
- SCGB1A1 (secretoglobin family 1A member 1)
- SDAD1 (SDA1 domain containing 1)
- SERPINB6 (serpin family B member 6)
- SLC3A2 (solute carrier family 3 member 2)
- SLC52A1 (solute carrier family 52 member 1)
- SMAD3 (SMAD family member 3)
- SORBS1 (sorbin and SH3 domain containing 1)
- SPINK5 (serine peptidase inhibitor Kazal type 5)
- STAT6 (signal transducer and activator of transcription 6)
- TLR1 (toll like receptor 1)
- TLR2 (toll like receptor 2)
- TLR4 (toll like receptor 4)
- TNF (tumor necrosis factor)
- TNS1 (tensin 1)
- TRBV20OR9-2 (T cell receptor beta variable 20/OR9-2 (non-functional))
- VAV3 (vav guanine nucleotide exchange factor 3)
- VEGFA (vascular endothelial growth factor A)
- XCR1 (X-C motif chemokine receptor 1)
- XKR6 (XK related 6)
